# ICD10:D45

Organism: Homo sapiens
Source: DISEASES (Jensen lab), knowledge channel; confidence from 1 to 5

Genes annotated directly (2):
- JAK2 (Janus kinase 2): confidence 5, MedlinePlus
- TET2 (tet methylcytosine dioxygenase 2): confidence 5, MedlinePlus
